Cell type: B cell, Breast, Triple-negative breast cancer
Species: Homo sapiens
Database: CellMarker 2.0
Cell Ontology: CL:0000236
Papers: Stromal cell diversity associated with immune evasion in human triple-negative breast cancer. The EMBO journal 2020 (PMID 32790115)
Tissue: Breast
Condition: Triple-negative breast cancer

Marker genes (1):
- MS4A1 (membrane spanning 4-domains A1): experiment (PMID 32790115)
